# O-phospho-L-serine:2-oxoglutarate transaminase activity

Organism: Pseudomonas aeruginosa PAO1
Source: Gene Ontology annotations
Aspect: molecular function
Evidence codes: IBA biological aspect of ancestor; IEA electronic annotation

Catalysis of the reaction: O-phospho-L-serine + 2-oxoglutarate = 3-phosphonooxypyruvate + L-glutamate.

Genes annotated directly (1):
- serC (3-phosphoserine/phosphohydroxythreonine aminotransferase): enables, IEA; IBA

Identifier: GO:0004648
Synonyms: O-phospho-L-serine:2-oxoglutarate aminotransferase activity
Parent terms: is a transaminase activity
